Conventional dendritic cell 2(cDC2), Peripheral blood
Homo sapiens, CellMarker 2.0

Papers: Single-Cell Analysis of Human Mononuclear Phagocytes Reveals Subset-Defining Markers and Identifies Circulating Inflammatory Dendritic Cells. Immunity 2019 (PMID 31474513) | SCITO-seq: single-cell combinatorial indexed cytometry sequencing. Nature methods 2021 (PMID 34354295)
Tissue: Peripheral blood
Condition: normal

Marker genes (3):
- HLA-DQ: experiment (PMID 31474513)
- CD1C (CD1c molecule): experiment (PMID 31474513, 34354295)
- FcεRIα: experiment (PMID 31474513)
